miR-34-5p/449-5p
Mus musculus, TargetScan Mouse

Method: predicted from conserved seed matches in 3' UTRs; 8mer sites are usually the strongest, then 7mer-m8 and 7mer-A1

Predicted targets whose best site is 7mer-1a (119):
2510009E07Rik, 5830462I19Rik, Abcd1, Adam10, Aff4, Ahsa2, AI597479, Ank3, Anp32a, Arid4a, Arl8b, Ascl1, Atg9a, Atoh1, Bcl2, Becn1, Bnc2, Camsap1, Capn5, Castor2, Ccnd1, Cdc25a, Cers6, Chpf2, Chtf8,
Cpeb2, Ctnnd1, Cux1, Dnm1, Eea1, Elovl6, Evx2, Fat3, Fhip1b, Fndc3a, Fndc3b, Foxn2, Foxn3, Foxp2, Gas1, Glra3, Gm28635, Gnai2, Gnaq, Gpr22, Hecw2, Hook3, Hs2st1, Igfbp3, Inhbb,
Itgb8, Jade2, Jmjd1c, Kcnh7, Lgi1, Lhx2, Lyset, Magi2, Map2k3, Mctp1, Mindy2, Mpped2, Ndrg1, Nr1i3, Onecut2, Oxsr1, Pan3, Parp8, Peg10, Pgrmc2, Phf19, Pid1, Podxl, Pou3f3, Ppm1a,
Ppp1r1c, Ppp1r9b, Prex2, Prkd1, Prpf38b, Prss12, Ptbp3, Ptpn2, Rab21, Rarb, Reln, Rimoc1, Rims3, Rnf34, Rnf44, Rock1, Rragd, Rras2, Rtf1, Scn1a, Scn2a, Sec16a, Shoc2, Slc12a2, Slc9a9,
Snap25, Snx30, Snx4, Socs4, Spcs2, Sptbn2, Srr, Stag2, Stx17, Taf4b, Tm9sf3, Tmem126a, Tmem167b, Trarg1, Ubn2, Unc13c, Usp24, Yy1, Zc3h4

Predicted targets whose best site is 7mer-m8 (216):
1700025G04Rik 5730455P16Rik Abcf3 Acbd3 Acsl1 Adam22 Add2 Adipor2 Agap2 Ago4 Ahcyl2 Akap6 Alcam Amer1 Ank2 Ap1b1 Ap1s2 Arhgap1 Arhgap39 Arid4b Asphd2 Atmin Atxn7l3 Atxn7l3b Cacna2d2
Cacnb1 Cdk6 Celf3 Chl1 Cln5 Cnot6 Cnot6l Cntnap1 Col12a1 Cops7b Crebrf Crkl Crtc1 Ctdsp2 Ctnnd2 Ctsa Daam1 Dcaf7 Dcp1a Des Dll1 Dock9 Dph1 Dvl2 Efnb1
Elf4 Elmod1 Ephb2 Ergic1 Esrra Evi5l Fbln5 Fbxo10 Fbxo41 Fgd6 Fgfr1 Flrt1 Fndc8 Foxg1 Foxp1 Frmd4a Gab1 Gabra4 Gabrb1 Gatad2b Glce Gm527 Gm973 Gng12 Gpr158
Gpr85 Grid1 Grin2b Hk1 Hnf4a Hoxa10 Hycc2 Itsn1 Jag1 Jakmip1 Kcna2 Klf12 Krtcap2 Lhfpl4 Lima1 Lman2l Ltbp2 Lzts3 Map1a Mapre3 Mapt Marchf5 Met Mideas Minar1
Mtcl1 Mtmr14 Mtmr9 Myh9 Myo1c Myrip Naa50 Nampt Neto1 Neurod2 Notch1 Nr4a2 Nrn1 Otud7a Palm3 Parm1 Pcdh1 Pdgfra Pdzrn3 Pfkfb4 Pgap4 Pip4p2 Pkia Plcb1 Plekhg3
Plod1 Pou2f1 Ppp1r10 Ppp2r5a Ppp4r2 Prkag1 Prox1 Ptges Ptpn4 Ptprm Rab11fip4 Ralgps2 Raly Ranbp10 Rarg Ret Rgs17 Ric8b Rims4 Rnf152 Rnf41 Rora Rps6ka4 Rragc Rufy2
Sar1a Satb1 Sbk1 Sdhc Sdk2 Sema4b Sema4f Septin3 Serpine1 Sh2b3 Shisa7 Sidt2 Sipa1 Slc27a4 Slc2a13 Slc2a3 Slc31a2 Slc38a4 Slc44a2 Slc6a17 Slc8a1 Smad4 Smim30 Sox12 Sox4
Sp2 Speg Sprn Srpra St6galnac4 Stac2 Stx5a Suco Svop Sync Syvn1 Tbc1d25 Tbc1d30 Tcam1 Tcf12 Ten1 Tmcc3 Tmem109 Tmem184b Tmem231 Tom1 Tomm6 Tspan18 Tymp Uhrf2
Vps33a Vsig10l Vtcn1 Wasf1 Wnt1 Wscd2 Xpo5 Xylt1 Ywhag Zcchc17 Zer1 Zfp282 Zfp318 Zfp449 Zfp553 Zfp593

Predicted targets whose best site is 8mer (327):
1810030O07Rik, 3110021N24Rik, 9930012K11Rik, A130010J15Rik, Abr, Abtb3, Acsl4, Acy1, Adgrg2, Aldoa, Ankrd52, Ap5m1, Arfgap1, Arhgap26, Arhgap36, Arhgap4, Arhgef12, Ark2c, Arx, Asb1, Asic2, Atg4b, Atp2b4, Atxn7, Axl,
Bcl11b, Bcl6, Bend4, Brinp1, Brpf3, C1ql3, Ca7, Cacna1e, Cacnb3, Cacng2, Camta1, Cant1, Casp2, Cbfa2t3, Ccdc85a, Ccne2, Cdc42ep2, Cdh4, Cemip, Cenpo, Cep170b, Cers4, Cfap119, Chmp7, Chtop,
Clcn3, Clock, Cntn2, Cntnap2, Col4a4, Coq2, Coro1c, Coro7, Cplx2, Crhr1, Csf1r, Csnk1g1, Csrnp3, Cuedc1, Cybrd1, Cyp2b13, Dcx, Ddn, Ddx17, Dgkb, Dgkz, Dixdc1, Dlgap2, Dmwd, Dnah3,
Dnajc16, Dpp3, Dpysl4, Dsn1, E2f3, E2f5, Eef2k, Ei24, Eif2s2, Eml5, Eno3, Epn2, Erc1, Etl4, F2rl2, Faim2, Fam107a, Fam167a, Fam76a, Fat4, Faxc, Fbxl16, Fbxo30, Fibcd1, Foxj2,
Fut8, Fut9, Gabra3, Galnt7, Gatb, Gjb4, Gm10401, Gm49322, Gm6133, Gmfb, Gmnc, Gnao1, Golph3l, Gpr101, Grem2, Hcn3, Hnrnpa1, Hoxa13, Hspa1b, Htr2c, Ikbip, Ing5, Inpp5k, Itch, Itk,
Itpripl1, Kcnd3, Kcne5, Kcnk3, Kctd16, Kdm2a, Kitl, Klf4, Klhdc8a, Klhl31, Klhl32, Kyat3, L3mbtl1, Ldha, Ldhd, Lef1, Letmd1, Lgr4, Limd2, Lingo2, Lman1, Loxl3, Lrrc28, Lyst, Map2k1,
Mdm4, Metap1, Mex3c, Mfap4, Mgat4a, Mgat5b, Mims2, Mllt3, Mmab, Mmp15, Mmp25, Mov10l1, Mpp2, Mras, Msl2, Mta2, Mtcl2, Mtus1, Muc1, Mxd4, Mycn, Nagpa, Nav1, Nav3, Ncdn,
Nceh1, Ndrg4, Ndst1, Nono, Nos1, Notch2, Nrip3, Nrxn2, Nsd1, Nsmce4a, Ntn1, Nudt13, Numbl, Onecut1, Ormdl3, Osgin2, P2ry2, Pacs1, Pakap, Pclo, Pdgfrb, Pea15a, Pgm1, Phf20l1, Phf24,
Pip5k1a, Pitpnc1, Pkp4, Plekhf1, Plekhh2, Pnoc, Pogz, Polr3d, Ppargc1b, Ppfia1, Ppm1l, Ppp1r11, Ppp1r13b, Ppp1r14d, Ppp1r16b, Ppp2r3a, Prdm11, Prox2, Prrg3, Ptms, Rab43, Rai14, Ralbp1, Ralgds, Ralgps1,
Rap1gds1, Rapgef3, Rdh11, Rfx3, Rgs1, Rhoj, Rnf213, Rps6kl1, Rras, Rtn4rl1, Sack1h, Satb2, Scai, Scamp4, Scml2, Scn2b, Sdccag8, Sema4c, Serpinf2, Sfmbt2, Sgpp1, Sgsm2, Sgta, Shank3, Shkbp1,
Sidt1, Slc16a12, Slc16a2, Slc25a23, Slc25a27, Slc30a3, Slc31a1, Slc35g2, Slc37a3, Slc4a7, Slc6a1, Slc7a2, Slco3a1, Smc6, Smim15, Smox, Snx15, Snx33, Spop, Spout1, Stat6, Stk11ip, Stk35, Strn3, Swt1,
Synj1, Syt1, Syt2, Taf5, Tanc2, Tbc1d2b, Tbck, Tbl1xr1, Tent5a, Tfdp2, Tgif2, Thumpd1, Tm7sf3, Tmed8, Tmem164, Tmem201, Tmem25, Tmem255a, Tnrc6b, Tob2, Tpd52, Tppp, Trank1, Trim67, Trp53inp2,
Tspan11, Tspan7, Ttc19, U2af1, Ubl4a, Ubp1, Ucn2, Usp31, Vamp2, Vat1, Vcpip1, Vdr, Vwa5b2, Wdr37, Ykt6, Zbtb20, Zdhhc16, Zdhhc17, Zdhhc23, Zfhx4, Zfp281, Zfp316, Zfp641, Zfp644, Zic5,
Zkscan16, Zmym4
